CUX1 (cut like homeobox 1)
Homo sapiens, TransmiR v3, ChIP-seq

Level 1: binding at a predicted promoter (128):
hsa-mir-10392, hsa-mir-10396a, hsa-mir-10400, hsa-mir-10401, hsa-mir-10a, hsa-mir-11401, hsa-mir-1200, hsa-mir-12128, hsa-mir-12131, hsa-mir-12136, hsa-mir-1233-2, hsa-mir-1234, hsa-mir-1265, hsa-mir-1271, hsa-mir-129-1, hsa-mir-1301, hsa-mir-130b, hsa-mir-144, hsa-mir-1471, hsa-mir-181c, hsa-mir-181d, hsa-mir-188, hsa-mir-199a-1, hsa-mir-22, hsa-mir-301b,
hsa-mir-30a, hsa-mir-3132, hsa-mir-3137, hsa-mir-3183, hsa-mir-3193, hsa-mir-3200, hsa-mir-320b-2, hsa-mir-337, hsa-mir-3605, hsa-mir-361, hsa-mir-3610, hsa-mir-362, hsa-mir-3648-1, hsa-mir-3648-2, hsa-mir-3679, hsa-mir-3681, hsa-mir-3945, hsa-mir-3975, hsa-mir-3978, hsa-mir-424, hsa-mir-4252, hsa-mir-4256, hsa-mir-4257, hsa-mir-4276, hsa-mir-4280,
hsa-mir-4289, hsa-mir-4425, hsa-mir-4434, hsa-mir-4435-1, hsa-mir-4442, hsa-mir-4484, hsa-mir-4487, hsa-mir-4489, hsa-mir-4499, hsa-mir-4515, hsa-mir-451a, hsa-mir-4521, hsa-mir-4632, hsa-mir-4640, hsa-mir-4645, hsa-mir-4659b, hsa-mir-4676, hsa-mir-4678, hsa-mir-4690, hsa-mir-4732, hsa-mir-4746, hsa-mir-4756, hsa-mir-4772, hsa-mir-4773-2, hsa-mir-4781,
hsa-mir-500a, hsa-mir-500b, hsa-mir-501, hsa-mir-5010, hsa-mir-502, hsa-mir-503, hsa-mir-532, hsa-mir-548aa-2, hsa-mir-548ac, hsa-mir-548at, hsa-mir-548o, hsa-mir-5684, hsa-mir-5690, hsa-mir-570, hsa-mir-5707, hsa-mir-593, hsa-mir-603, hsa-mir-6073, hsa-mir-6125, hsa-mir-6129, hsa-mir-6132, hsa-mir-629, hsa-mir-6504, hsa-mir-6513, hsa-mir-652,
hsa-mir-660, hsa-mir-661, hsa-mir-665, hsa-mir-6724-1, hsa-mir-6724-3, hsa-mir-6728, hsa-mir-6734, hsa-mir-6741, hsa-mir-6771, hsa-mir-6775, hsa-mir-6776, hsa-mir-6784, hsa-mir-6801, hsa-mir-6849, hsa-mir-6853, hsa-mir-6859-1, hsa-mir-6859-2, hsa-mir-6859-3, hsa-mir-6863, hsa-mir-6893, hsa-mir-7159, hsa-mir-7844, hsa-mir-7846, hsa-mir-7849, hsa-mir-7854,
hsa-mir-8089, hsa-mir-922, hsa-mir-939

Level 2: binding at a promoter supported by high-throughput data (49):
hsa-let-7f-2 hsa-mir-1238 hsa-mir-1249 hsa-mir-126 hsa-mir-1302-5 hsa-mir-1306 hsa-mir-139 hsa-mir-148a hsa-mir-153-2 hsa-mir-194-1 hsa-mir-21 hsa-mir-215 hsa-mir-30c-1 hsa-mir-30e hsa-mir-3117 hsa-mir-3128 hsa-mir-3133 hsa-mir-3160-1 hsa-mir-3618 hsa-mir-3667 hsa-mir-3944 hsa-mir-4461 hsa-mir-4485 hsa-mir-4523 hsa-mir-4642
hsa-mir-4646 hsa-mir-4655 hsa-mir-486-1 hsa-mir-548s hsa-mir-5702 hsa-mir-589 hsa-mir-595 hsa-mir-635 hsa-mir-6763 hsa-mir-6766 hsa-mir-6767 hsa-mir-6797 hsa-mir-6802 hsa-mir-6803 hsa-mir-6804 hsa-mir-6815 hsa-mir-6816 hsa-mir-6836 hsa-mir-6845 hsa-mir-6846 hsa-mir-7111 hsa-mir-7855 hsa-mir-933 hsa-mir-98
